Organism: Homo sapiens
Source: Harmonizome dataset DISEASES Text-mining Gene-Disease Association Evidence Scores
Set type: disease
Association: gene-disease associations from automated text-mining of biomedical literature
Measurement: association by text-mining

Genes (153):
ENO2, CNN1, SYP, TAGLN, CHGA, GRP, NCAM1, NKX2-1, KRT20, POMC, KLK7, B3GAT1, CALCA, AVP, KRT7, TP53, KLK3, KRT5, PDGFRA, PTPRC, ASCL1, KRT19, KLK8, DPYSL5, AVPR1A,
KRT8, GLE1, CD99, SST, MYCL, TMPRSS2, GSTM1, RCVRN, FUT4, GAST, EWSR1, ACP3, PTHLH, IGSF3, CDKN2A, NAPSA, TTF1, HYAL3, CDR2L, SMARCA4, KRT14, AFP, KLK15, NPS, CYP2A6,
DDC, CDX2, PTH, LEMD1, CRH, CCNB3, CAVIN3, AR, RASSF6, SV2B, SMUG1, HRAS, GATA3, ENO1, ERBB2, GSTA3, GSTA2, GSTA4, SCG5, GSTA1, CSH2, UPK3A, ZNF135, PCSK9, MUC1,
PCNA, UBE2T, FLI1, BACH1, KIT, RASSF3, WT1, STC1, KRAS, MYC, PGR, BIRC7, NRAS, DES, CDH1, AVPR1B, BEST3, FOLH1, DUS2, NKX3-1, AKR1C3, AMACR, PAX2, MUC6, ALPG,
CUL5, ALPP, ALPL, RASSF1, CCND1, RIPK3, CD8B, GCAT, CSH1, PXDN, ME3, AMPH, MKI67, GSTP1, PAX5, H1-5, NTS, CD109, B2M, LDHC, KRT18, EGFR, OAT, ESR1, VIL1,
CD2BP2, S100P, XAGE1B, FBXO42, MYOG, LCN1, RAB25, HDC, MALL, GNB1L, STEAP1, BPIFA1, FXR1, CST7, DDX53, TCEA1, CD6, PCSK2, PIDD1, AP2M1, AURKA, GCG, PPIG, CD86, CYP1A1,
MYOD1, RASSF5, F3

Gene set: small cell carcinoma
A carcinoma that is an undifferentiated neoplasm composed of primitive-appearing cells. (Human Disease Ontology, DOID_0050685)
